amyotrophic lateral sclerosis pathway
Homo sapiens, Rat Genome Database Pathway Ontology annotations

A late onset, mostly sporadic neurodegenerative disease characterized by the loss of motor neurons in the brain stem and spinal cord. Various pathways are thought to be deregulated and contribute to the condition; among them calcium and/or zinc homeostasis, apoptosis, Cdk5 and calcineurin dependent processes, and in the case of the more rare, genetically inherited form of the disease, mutations in the cytosolic Cu, Zn superoxide dismutase (SOD1) and the subsequent changes in the processes that involve SOD1.

Identifier: PW:0000016
Synonyms: ALS pathway; amyotrophic lateral sclerosis disease pathway
Parent terms: is a neurodegenerative pathway
Evidence codes: IEA electronic annotation; IMP mutant phenotype; ISO sequence orthology; TAS traceable author statement

Genes annotated directly (2):
- SOD1 (superoxide dismutase 1): TAS PMID:8446170; IEA from KEGG; ISO PMID:16583367
- SLC1A2 (solute carrier family 1 member 2): IMP PMID:9539131; IEA from KEGG

Genes annotated directly: IEA from KEGG (50):
- DAXX (death domain associated protein)
- NEFH (neurofilament heavy chain)
- CASP9 (caspase 9)
- RAC1 (Rac family small GTPase 1)
- GRIN1 (glutamate ionotropic receptor NMDA type subunit 1)
- PPP3R2 (protein phosphatase 3 regulatory subunit B, beta)
- DERL1 (derlin 1)
- APAF1 (apoptotic peptidase activating factor 1)
- TNFRSF1A (TNF receptor superfamily member 1A)
- TOMM40L (translocase of outer mitochondrial membrane 40 like)
- PPP3R1 (protein phosphatase 3 regulatory subunit B, alpha)
- MAP2K3 (mitogen-activated protein kinase kinase 3)
- RAB5A (RAB5A, member RAS oncogene family)
- GRIN2B (glutamate ionotropic receptor NMDA type subunit 2B)
- TNF (tumor necrosis factor)
- MAP2K6 (mitogen-activated protein kinase kinase 6)
- NEFL (neurofilament light chain)
- TNFRSF1B (TNF receptor superfamily member 1B)
- BAD (BCL2 associated agonist of cell death)
- BID (BH3 interacting domain death agonist)
- MAPK13 (mitogen-activated protein kinase 13)
- PPP3CB (protein phosphatase 3 catalytic subunit beta)
- GRIA2 (glutamate ionotropic receptor AMPA type subunit 2)
- BCL2L1 (BCL2 like 1)
- ALS2 (alsin Rho guanine nucleotide exchange factor ALS2)
- GRIN2A (glutamate ionotropic receptor NMDA type subunit 2A)
- BCL2 (BCL2 apoptosis regulator)
- GRIN2C (glutamate ionotropic receptor NMDA type subunit 2C)
- GRIN2D (glutamate ionotropic receptor NMDA type subunit 2D)
- PRPH2 (peripherin 2)
- BAX (BCL2 associated X, apoptosis regulator)
- CYCS (cytochrome c, somatic)
- NOS1 (nitric oxide synthase 1)
- CASP1 (caspase 1)
- GRIA1 (glutamate ionotropic receptor AMPA type subunit 1)
- TOMM40 (translocase of outer mitochondrial membrane 40)
- MAPK12 (mitogen-activated protein kinase 12)
- CCS (copper chaperone for superoxide dismutase)
- PRPH (peripherin)
- MAPK14 (mitogen-activated protein kinase 14)
- NEFM (neurofilament medium chain)
- CASP3 (caspase 3)
- PPP3CA (protein phosphatase 3 catalytic subunit alpha)
- GPX1 (glutathione peroxidase 1)
- CHP2 (calcineurin like EF-hand protein 2)
- CAT (catalase)
- TP53 (tumor protein p53)
- MAP3K5 (mitogen-activated protein kinase kinase kinase 5)
- MAPK11 (mitogen-activated protein kinase 11)
- PPP3CC (protein phosphatase 3 catalytic subunit gamma)
